Drug targets in DrugBank (Homo sapiens), drug, status and target genes

Delta-Amino Valeric Acid (experimental): GATM, ALAD
Norvaline (experimental): GATM, OTC
(1S,2S,3R,6R)-4-(hydroxymethyl)-6-(octylamino)cyclohex-4-ene-1,2,3-triol (experimental): GBA1, MAN2A1
(2R,3R,4R,5S)-2-(HYDROXYMETHYL)-1-NONYLPIPERIDINE-3,4,5-TRIOL (experimental): GBA1
Afegostat (experimental): GBA1
Velaglucerase alfa (approved): GBA1
scyllo-inositol (status not stated): GBA1, CDIPT
S-4-Nitrobutyryl-CoA (experimental): GCDH
Cotadutide (status not stated): GCG
Adomeglivant (status not stated): GCGR
Dasiglucagon (approved): GCGR
Glucagon (approved): GCGR, GLP2R, GLP1R
ISIS 325568 (status not stated): GCGR
LGD-6972 (status not stated): GCGR
PF-06291874 (status not stated): GCGR
Guanine (experimental): GCH1, PNP
Guanosine-5'-Triphosphate (experimental): GCH1, RHEB, ADSS1, RND3, RAB5A, UCKL1, HRAS, PFKFB1, GLUD1, RAP2A, ARF1
Isopropyl alcohol (approved): GCH1, HMOX1, TNF, NOS3, PLA2G2A, NR1H2
2-(methylamino)-N-(4-methyl-1,3-thiazol-2-yl)-5-[(4-methyl-4H-1,2,4-triazol-3-yl)sulfanyl]benzamide (experimental): GCK
2-AMINO-4-FLUORO-5-[(1-METHYL-1H-IMIDAZOL-2-YL)SULFANYL]-N-(1,3-THIAZOL-2-YL)BENZAMIDE (experimental): GCK
2-amino-N-(4-methyl-1,3-thiazol-2-yl)-5-[(4-methyl-4H-1,2,4-triazol-3-yl)sulfanyl]benzamide (experimental): GCK
3-[(4-fluorophenyl)sulfanyl]-N-(4-methyl-1,3-thiazol-2-yl)-6-[(4-methyl-4H-1,2,4-triazol-3-yl)sulfanyl]pyridine-2-carboxamide (experimental): GCK
AZD-1656 (status not stated): GCK
Dorzagliatin (status not stated): GCK
LY-2599506 (status not stated): GCK
LY-2608204 (status not stated): GCK, CHEK1
PF-04937319 (status not stated): GCK
PF-04991532 (status not stated): GCK
6-(Hydroxyethyldithio)-8-(Aminomethylthio)Octanoic Acid (experimental): GCSH
Dihydrolipoic Acid (experimental): GCSH, PDK3, DLAT
Sotatercept (approved): GDF11, ACVR1B, ACVR2A, MSTN
Chondroitin sulfate (approved, nutraceutical): GDNF, BDNF, CCL2, VEGFA
(1-HYDROXYNONANE-1,1-DIYL)BIS(PHOSPHONIC ACID) (experimental): GGPS1
(2,2-DIPHOSPHONOETHYL)(DODECYL)DIMETHYLPHOSPHONIUM (experimental): GGPS1
(6E,11E)-HEPTADECA-6,11-DIENE-9,9-DIYLBIS(PHOSPHONIC ACID) (experimental): GGPS1
Pegvisomant (approved): GHR
Somapacitan (approved): GHR
Somatrogon (approved): GHR
Sermorelin (approved, withdrawn): GHRHR
Tesamorelin (approved): GHRHR
